Organism: Homo sapiens
Source: Gene Ontology annotations
Aspect: biological process
Evidence codes: IEA electronic annotation; ISS sequence or structural similarity

Genes annotated directly (2):
- SEMA3A (semaphorin 3A): involved in, ISS
- CLSTN3 (calsyntenin 3): involved in, ISS

Genes annotated directly: involved in, ISS; IEA (4):
NRP1, NRP2, S100B, SEMA3F

GO term: sympathetic neuron projection extension
Long distance growth of a single sympathetic neuron projection involved in cellular development. A neuron projection is a prolongation or process extending from a nerve cell, e.g. an axon or dendrite.
Identifier: GO:0097490
Synonyms: sympathetic neuron process extension; sympathetic neuron protrusion extension; sympathetic neuronal cell projection extension
Parent terms: is a neuron projection extension
